Structure: R9BL
Species: Caenorhabditis elegans
Database: WormBase anatomy annotations
Description: Post-embryonic cell of pedigree TL.appapapa, male sensory rays, neuron, darkly staining tip, open to outside.
Identifier: WBbt:0003968
Synonyms: TL.appapapa
Parent terms: is a post-embryonic cell; is a R9B; part of ray 9 left

Genes expressed here (39):
- gly-2 (Alpha-1,6-mannosylglycoprotein 6-beta-N-acetylglucosaminyltransferase): uncertain, WBPaper00005377
- lov-1 (Location of vulva defective 1): WBPaper00003680; WBPaper00024944
- atp-2 (ATP synthase subunit beta, mitochondrial): WBPaper00024944
- srd-1 (Serpentine receptor class delta-1): uncertain, WBPaper00002314
- nhr-22 (Nuclear hormone receptor family member nhr-22): uncertain, WBPaper00006194
- che-13 (Intraflagellar transport protein che-13): WBPaper00005786
- smp-2 (Sema domain-containing protein): uncertain, WBPaper00005258
- ten-1 (EGF-like domain-containing protein;Teneurin-1;Tox-GHH domain-containing protein): WBPaper00025239
- mec-6 (Mechanosensory abnormality protein 6): WBPaper00005591
- che-2 (WD_REPEATS_REGION domain-containing protein): WBPaper00003761
- rcan-1 (Calcipressin-like protein): uncertain, WBPaper00005829
- ida-1 (Receptor-type tyrosine-protein phosphatase-like ida-1): WBPaper00004433
- mab-20 (Semaphorin-2A): WBPaper00003939
- eff-1 (Protein kinase domain-containing protein): uncertain, WBPaper00005122
- unc-46 (Lysosome-associated membrane glycoprotein 5): uncertain, WBPaper00050266
- nphp-4 (uncharacterized protein): WBPaper00025076
- osm-9 (Ion transport domain-containing protein): WBPaper00031243
- stam-1 (Signal transducing adapter molecule 1): WBPaper00030801
- nphp-1 (Nephrocystin-1-like protein): WBPaper00025076; WBPaper00025119
- eat-20 (Abnormal pharyngeal pumping eat-20): WBPaper00003907
- unc-130 (Forkhead box protein unc-130): WBPaper00004380
- egl-2 (Potassium voltage-gated channel protein eag): uncertain, WBPaper00003771
- ins-2 (putative insulin-like peptide beta-type 2): WBPaper00004623
- arl-6 (ADP-ribosylation factor-like protein 6): WBPaper00024444
- osm-5 (Intraflagellar transport protein 88 homolog): WBPaper00004603
- klp-6 (Kinesin-like protein): WBPaper00025021
- chn-1 (E3 ubiquitin-protein ligase CHIP): uncertain, WBPaper00006537
- arl-13 (ADP-ribosylation factor-like protein 13B): WBPaper00024444
- flp-19 (WANQVRF-amide): uncertain, WBPaper00024197
- hsp-43 (SHSP domain-containing protein): uncertain, WBPaper00004387
- sop-3 (Mediator complex subunit 1;Mediator of RNA polymerase II transcription subunit 1.1): WBPaper00004616
- pkd-2 (Polycystin-2): WBPaper00003680; WBPaper00004854; WBPaper00024944; 3 more
- cwp-5 (Coexpressed With Polycystins): WBPaper00036024
- mab-3 (Protein male abnormal 3): WBPaper00004324
- unc-18 (Acetylcholine regulator unc-18): uncertain, WBPaper00028400
- unc-103 (Cyclic nucleotide-binding domain-containing protein;Potassium voltage-gated channel unc-103): uncertain, WBPaper00027020
- ldb-1 (LIM domain-binding protein 1;LIM interaction domain-containing protein): WBPaper00004360
- bbs-5 (BBSome complex member bbs-5): WBPaper00013451
- bas-1 (Aromatic-L-amino-acid decarboxylase): uncertain, WBPaper00024422

Genes expressed here: WBPaper00024175 (4):
bbs-1, bbs-2, bbs-8, osm-12

Genes expressed here: uncertain, WBPaper00013489 (13):
tbb-4, hlh-10, egl-46, srw-140, aptf-4, ces-2, cwp-1, cwp-4, AH6.3, twk-9, cwp-3, cwp-2, ceh-48
